# Translational-1 iModulon

Organism: Pseudomonas aeruginosa PAO1
Source: iModulonDB, dataset precise364
Method: independent component analysis of an RNA expression compendium
Expression variance explained: 2.64%

Member genes:
- ccoQ1 (PA1552.1): cytochrome C oxidase cbb3-type subunit CcoQ [Post-translational modification, protein turnover,and chaperones]
- ccoO1 (PA1553): cbb3-type cytochrome C oxidase subunit II [Energy production and conversion]
- sucA (PA1585): 2-oxoglutarate dehydrogenase subunit E1 [Energy production and conversion]
- sucB (PA1586): 2-oxoglutarate dehydrogenase complex dihydrolipoyllysine-residue succinyltransferase [Energy production and conversion]
- sucC (PA1588): succinyl-CoA ligase subunit beta [Nucleotide transport and metabolism]
- sucD (PA1589): succinyl-CoA ligase subunit alpha [Energy production and conversion]
- oprF (PA1777): outer membrane porin F [Cell wall/membrane/envelope biogenesis]
- rplT (PA2741): 50S ribosomal protein L20 [Translation, ribosomal structure and biogenesis]
- rpmI (PA2742): 50S ribosomal protein L35 [Translation, ribosomal structure and biogenesis]
- etfB (PA2952): electron transfer flavoprotein subunit beta [Energy production and conversion]
- fabG (PA2967): 3-oxoacyl-[acyl-carrier-protein] reductase FabG [Lipid transport and metabolism]
- rpsA (PA3162): 30S ribosomal protein S1 [Translation, ribosomal structure and biogenesis]
- tsf (PA3655): elongation factor Ts [Translation, ribosomal structure and biogenesis]
- rpsB (PA3656): 30S ribosomal protein S2 [Translation, ribosomal structure and biogenesis]
- rplS (PA3742): 50S ribosomal protein L19 [Translation, ribosomal structure and biogenesis]
- trmD (PA3743): tRNA (guanine-N(1)-)-methyltransferase [Translation, ribosomal structure and biogenesis]
- rplQ (PA4237): 50S ribosomal protein L17 [Translation, ribosomal structure and biogenesis]
- rpoA (PA4238): DNA-directed RNA polymerase subunit alpha [Transcription]
- rpsD (PA4239): 30S ribosomal protein S4 [Translation, ribosomal structure and biogenesis]
- rpsK (PA4240): 30S ribosomal protein S11 [Translation, ribosomal structure and biogenesis]
- rpsM (PA4241): 30S ribosomal protein S13 [Translation, ribosomal structure and biogenesis]
- rpmJ (PA4242): 50S ribosomal protein L36 [Translation, ribosomal structure and biogenesis]
- secY (PA4243): preprotein translocase subunit SecY [Intracellular trafficking, secretion, and vesicular transport]
- rplO (PA4244): 50S ribosomal protein L15 [Translation, ribosomal structure and biogenesis]
- rpmD (PA4245): 50S ribosomal protein L30 [Translation, ribosomal structure and biogenesis]
- rpsE (PA4246): 30S ribosomal protein S5 [Translation, ribosomal structure and biogenesis]
- rplR (PA4247): 50S ribosomal protein L18 [Translation, ribosomal structure and biogenesis]
- rplF (PA4248): 50S ribosomal protein L6 [Translation, ribosomal structure and biogenesis]
- rpsH (PA4249): 30S ribosomal protein S8 [Translation, ribosomal structure and biogenesis]
- rpsN (PA4250): 30S ribosomal protein S14 [Translation, ribosomal structure and biogenesis]
- rplE (PA4251): 50S ribosomal protein L5 [Translation, ribosomal structure and biogenesis]
- rplX (PA4252): 50S ribosomal protein L24 [Translation, ribosomal structure and biogenesis]
- rplN (PA4253): 50S ribosomal protein L14 [Translation, ribosomal structure and biogenesis]
- rpsQ (PA4254): 30S ribosomal protein S17 [Translation, ribosomal structure and biogenesis]
- rpmC (PA4255): 50S ribosomal protein L29 [Translation, ribosomal structure and biogenesis]
- rplP (PA4256): 50S ribosomal protein L16 [Translation, ribosomal structure and biogenesis]
- rpsC (PA4257): 30S ribosomal protein S3 [Translation, ribosomal structure and biogenesis]
- rplV (PA4258): 50S ribosomal protein L22 [Translation, ribosomal structure and biogenesis]
- rpsS (PA4259): 30S ribosomal protein S19 [Translation, ribosomal structure and biogenesis]
- rplB (PA4260): 50S ribosomal protein L2 [Translation, ribosomal structure and biogenesis]
- rplW (PA4261): 50S ribosomal protein L23 [Translation, ribosomal structure and biogenesis]
- rplD (PA4262): 50S ribosomal protein L4 [Translation, ribosomal structure and biogenesis]
- rplC (PA4263): 50S ribosomal protein L3 [Translation, ribosomal structure and biogenesis]
- rpsJ (PA4264): 30S ribosomal protein S10 [Translation, ribosomal structure and biogenesis]
- tufA (PA4265): elongation factor Tu [Translation, ribosomal structure and biogenesis]
- fusA1 (PA4266): elongation factor G [Translation, ribosomal structure and biogenesis]
- rpsG (PA4267): 30S ribosomal protein S7 [Translation, ribosomal structure and biogenesis]
- rpsL (PA4268): 30S ribosomal protein S12 [Translation, ribosomal structure and biogenesis]
- rpoC (PA4269): DNA-directed RNA polymerase subunit beta' [Transcription]
- rpoB (PA4270): DNA-directed RNA polymerase subunit beta [Transcription]
- rplL (PA4271): 50S ribosomal protein L7/L12 [Translation, ribosomal structure and biogenesis]
- rplJ (PA4272): 50S ribosomal protein L10 [Translation, ribosomal structure and biogenesis]
- rplA (PA4273): 50S ribosomal protein L1 [Translation, ribosomal structure and biogenesis]
- rplK (PA4274): 50S ribosomal protein L11 [Translation, ribosomal structure and biogenesis]
- tufB (PA4277): elongation factor Tu [Translation, ribosomal structure and biogenesis]
- rpsI (PA4432): 30S ribosomal protein S9 [Translation, ribosomal structure and biogenesis]
- rplM (PA4433): 50S ribosomal protein L13 [Translation, ribosomal structure and biogenesis]
- rpmA (PA4567): 50S ribosomal protein L27 [Translation, ribosomal structure and biogenesis]
- rplU (PA4568): 50S ribosomal protein L21 [Translation, ribosomal structure and biogenesis]
- PA4671: 50S ribosomal protein L25/general stress protein Ctc [Translation, ribosomal structure and biogenesis]
- pnp (PA4740): polynucleotide phosphorylase [Translation, ribosomal structure and biogenesis]
- rpsO (PA4741): 30S ribosomal protein S15 [Translation, ribosomal structure and biogenesis]
- rbfA (PA4743): ribosome-binding factor A [Translation, ribosomal structure and biogenesis]
- infB (PA4744): translation initiation factor IF-2 [Translation, ribosomal structure and biogenesis]
- rplI (PA4932): 50S ribosomal protein L9 [Translation, ribosomal structure and biogenesis]
- PA4933: hypothetical protein [Function unknown]
- rpsR (PA4934): 30S ribosomal protein S18 [Translation, ribosomal structure and biogenesis]
- rpsF (PA4935): 30S ribosomal protein S6 [Translation, ribosomal structure and biogenesis]
- atpC (PA5553): ATP synthase subunit epsilon [Energy production and conversion]
- atpD (PA5554): ATP synthase subunit beta [Energy production and conversion]
- atpG (PA5555): ATP synthase subunit gamma [Energy production and conversion]
- atpA (PA5556): ATP synthase subunit alpha [Energy production and conversion]
- atpH (PA5557): ATP synthase subunit delta [Energy production and conversion]
- atpF (PA5558): ATP synthase subunit B [Energy production and conversion]
- atpE (PA5559): ATP synthase subunit C [Energy production and conversion]

Category: Translational
